# Dermatofibroma

Organism: Homo sapiens
Source: Enrichr library Rare Diseases AutoRIF ARCHS4 Predictions
Set type: genes associated with a disease
Resource: https://amp.pharm.mssm.edu/geneshot/

Genes (200):
SLC39A7, MAPKAPK2, GNAI2, DNM2, SPHK1, PICALM, HEXB, CD81, MMP14, CSF1R, PNPLA6, TNIP1, SZRD1, ITGB5, KLF16, TTYH3, ANAPC2, RNH1, CCR5, FTL, RAB7B, PXDC1, FURIN, ABCD1, TYMP,
GPR84, C1QC, STK40, CD68, CMTR1, ELL, GNS, PLEKHO2, LILRB2, CLCN7, IL13RA1, MAP2K3, TPP1, METRNL, EMILIN2, PALM2AKAP2, VAC14, LILRB4, UNC93B1, SUPT6H, MINK1, OGFR, STAB1, GRN, MAFG,
SNX9, IGF2R, SRC, SQOR, HDLBP, CHMP4B, PLXND1, PTPN1, ZDHHC5, UBE2Z, CTSB, PPP1R18, TNFRSF1A, CTSA, RELB, PPARD, GAA, MYH9, NFKBIE, IER3, GRINA, ISY1-RAB43, PPIF, LRP10, CTSD,
PSAP, NIBAN2, ZYX, GAK, PHRF1, PACSIN2, TMEM127, NOP9, SIRPA, PI4K2A, TMBIM1, PFKFB3, WDR1, TOM1, APH1A, LAMP1, ATP13A3, BCL3, ANO6, ABCC1, ARHGEF11, ENG, ANXA5, FAM20C, UPF1,
ACTN1, ARHGEF2, TGFB1, LRP1, SBNO2, PLEKHM2, LASP1, RAPGEF1, ANXA6, NINJ1, ARAP1, SPSB1, PILRA, PPP1R12C, TSPAN4, ELF4, CYFIP1, LGALS1, TLN1, BAX, GRAMD1A, VASP, PLAUR, MYO1E, AMPD3,
SQSTM1, MAN2B1, SURF4, TBC1D2B, CEBPB, MVP, MYO9B, MSC, FLNA, EHBP1L1, MOGS, NUCB1, PDCD1LG2, CCDC71, NFKB2, MMP19, RRAS, SEPTIN9, ZC3H12A, IFNGR2, TICAM1, RAB35, SLC16A3, INF2, FLII,
NFKB1, TPM4, TRIP10, USF2, MGAT1, ARHGAP31, CTSZ, MOB3C, NAGLU, TAOK2, TGOLN2, SEC61A1, PPP1R9B, CHPF2, TFE3, EHD4, MSN, C1QA, TRIM25, EHD1, TIMP2, SDF4, LMNA, SLC12A4, AP1B1,
WDR81, CAPNS1, TPCN1, ZNF710, TNS3, CAPZB, DRAM1, PIM3, CREG1, RNF19B, FOSL2, ICAM1, TNFRSF1B, ANXA11, TCIRG1, CRTAP, SLC15A3, MYO1C, RAB5C, NDST1, CLPTM1, SIGLEC1, INPPL1, FCGRT, LHFPL2
